Organism: Homo sapiens
Source: Enrichr library Rare Diseases AutoRIF ARCHS4 Predictions
Set type: genes associated with a disease
Resource: https://amp.pharm.mssm.edu/geneshot/

Genes (200):
AADACL2, AADACL3, ABCA12, ADGRF4, AHNAK2, ALDH3B2, ALOXE3, ANXA8, ANXA8L1, APP, AQP3, ARHGEF37, ARHGEF4, ASPRV1, AWAT2, BPIFC, CALML3, CALML5, CAMSAP3, CAPNS2, CASP14, CD9, CDC42BPB, CDC42BPG, CDH1,
CDH3, CDSN, CELSR1, CELSR2, CEP170B, CERS3, CKMT1A, CKMT1B, CLCA2, CLDN1, CLIP3, CLTB, CNOT12, COL17A1, CST6, CTNNBIP1, CTNND1, CWH43, DAB2IP, DAG1, DCD, DDR1, DGAT2L6, DLG5, DMKN,
DNAJB2, DSC1, DSC2, DSC3, DSG1, DSG3, DSG4, DSP, ELOVL3, ENDOU, EPHB3, EPN2, EPN3, EPPK1, ESRP1, ESRP2, EVPL, FAT2, FLG, FLG2, FOXN1, GJB2, GJB3, GJB4, GJB5,
GJB6, GPR87, GRHL3, HID1, HR, IFFO2, IGSF3, IL20RB, IRF6, IVL, JAG1, JUP, KLF5, KLK5, KLK7, KPLCE, KPRP, KRT1, KRT10, KRT14, KRT15, KRT16, KRT17, KRT2, KRT25,
KRT27, KRT31, KRT33A, KRT33B, KRT35, KRT5, KRT6A, KRT6B, KRT71, KRT74, KRT75, KRT77, KRT79, KRT83, KRT85, KRTAP1-1, KRTAP1-5, KRTAP16-1, KRTAP26-1, KRTAP3-1, KRTAP4-7, KRTAP5-2, KRTAP9-3, KRTDAP, LAD1,
LCE1C, LCE1E, LCE2B, LCE2C, LCE2D, LGALS7, LGALS7B, LORICRIN, LY6D, LY6G6C, LYPD3, NCCRP1, NECTIN1, NECTIN4, NEO1, NHSL3, NOTCH3, PERP, PGLYRP3, PITPNM3, PKP1, PKP3, PLA2G4F, PLCH2, PLEKHG5,
PM20D1, PNLIPRP3, POF1B, PPFIA3, PPL, PPP1R13L, PPP2R2C, PROM2, PRR9, PSAPL1, PSORS1C2, PTGFRN, PTPRF, RAB25, RAPGEFL1, RARG, S100A14, SACK1B, SACK1C, SACK1H, SBSN, SCEL, SDC1, SEMA3F, SERPINA12,
SERPINB12, SERPINB13, SERPINB5, SFN, SPINK5, SPINT1, SPRR4, SPTBN2, SULT2B1, TACSTD2, TCHH, TCHHL1, TFAP2A, TIAM1, TINCR, TMEM132A, TMPRSS13, TNS4, TOM1L2, TP63, TRIM29, VSIG8, WFDC5, XG, ZNF750

Gene set: Zlotogora syndrome
